PRRG1 (Homo sapiens): relations recorded in MSigDB transcription factor motif sets

PRRG1 has its expression controlled by KAT2B; LEF1; NRF1; ZBTB14.